Organism: Danio rerio
Source: ZFIN single-gene phenotypes, by affected structure or process
Aspect: biological process

Genes whose perturbation gives this phenotype (4):
- fbxo5 (F-box protein 5): (disrupted) fbxo5<x1/x1> ZDB-PUB-130514-1
- fgf10a (fibroblast growth factor 10a): (decreased process quality) AB + MO3-fgf10a ZDB-PUB-140220-17
- fgf3 (fibroblast growth factor 3): (decreased process quality) fgf3<t26212/t26212>; w37Tg ZDB-PUB-140220-17; (decreased process quality) fgf3<t26212/t26212> ZDB-PUB-140220-17
- sox32 (SRY-box transcription factor 32): (decreased process quality) AB + MO1-sox32 ZDB-PUB-140220-17

Further genes annotated to more specific terms (5):
- fgf8a (fibroblast growth factor 8a)
- rax (retina and anterior neural fold homeobox)
- mib1 (MIB E3 ubiquitin protein ligase 1)
- neurog1 (neurogenin 1)
- dlx3b (distal-less homeobox 3b)

Phenotype: ectodermal placode development
The progression of an ectodermal placode over time from its initial formation until its mature state. An ectodermal placode is a thickening of the ectoderm that is the primordium of many structures derived from the ectoderm.
Identifier: GO:0071696
Parent terms: is a anatomical structure development
Child terms with annotated genes: ectodermal placode morphogenesis (3); olfactory placode development (2)
